Organism: Saccharomyces cerevisiae S288C
Source: Alliance of Genome Resources disease annotations
Evidence codes: IEA electronic annotation

Associated genes (1):
- ISA2 (Isa2p): implicated via orthology, IEA based on ISCA2 (Hsa)

Disease: multiple mitochondrial dysfunctions syndrome 4
A multiple mitochondrial dysfunctions syndrome that is characterized by normal development for the first months of life, followed by progressive loss of motor and social skills with hypotonia, spasticity, and nystagmus, resulting in death in early childhood, and has material basis in autosomal recessive inheritance of homozygous or compound heterozygous mutation in the iron-sulfur cluster assembly 2 gene on chromosome 14q24.
Identifier: DOID:0080136
Synonyms: ISCA2-related condition; MMDS4
Parent terms: is a autosomal recessive disease; is a multiple mitochondrial dysfunctions syndrome
